endodermal cell fate commitment
Gallus gallus, Gene Ontology annotations

The cell differentiation process that results in commitment of a cell to become part of the endoderm.

Identifier: GO:0001711
Synonyms: endoderm cell fate commitment
Parent terms: is a cell fate commitment involved in formation of primary germ layer; part of endodermal cell differentiation
Child terms with annotated genes: endodermal cell fate specification (1)
Aspect: biological process
Evidence codes: IEA electronic annotation; ISS sequence or structural similarity

Genes annotated directly (4):
- RTF1 (RTF1 homolog, Paf1/RNA polymerase II complex component): involved in, IEA
- CTR9 (CTR9 homolog, Paf1/RNA polymerase II complex component): involved in, IEA
- PAF1 (PAF1 homolog, Paf1/RNA polymerase II complex component): involved in, IEA
- CDC73 (cell division cycle 73): involved in, IEA; ISS

Further genes annotated to more specific terms (1):
EOMES
